positive regulation of CD8-positive, alpha-beta T cell proliferation (GO:2000566)
Mus musculus, miEAA, GO Annotations indirect mature

microRNAs (1):
- mmu-miR-181b-5p
